microRNA set: regulation of amyloid precursor protein biosynthetic process (GO:0042984)
Species: Mus musculus
Database: miEAA, GO Annotations indirect mature

microRNAs (3):
- mmu-miR-17-5p
- mmu-miR-30e-5p
- mmu-miR-7b-5p
